Organism: Homo sapiens
Source: Harmonizome dataset DisGeNET Gene-Disease Associations
Set type: disease
Association: gene-disease associations curated from genetic association studies
Measurement: genetic association by data aggregation from genome-wide association and other genetic association studies

Genes (29):
- VAT1 (vesicle amine transport 1)
- DHDDS (dehydrodolichyl diphosphate synthase subunit)
- HACD1 (3-hydroxyacyl-CoA dehydratase 1)
- VEGFA (vascular endothelial growth factor A)
- TP53 (tumor protein p53)
- S100A6 (S100 calcium binding protein A6)
- SLC18A1 (solute carrier family 18 member A1)
- HES1 (hes family bHLH transcription factor 1)
- SORBS1 (sorbin and SH3 domain containing 1)
- RB1 (RB transcriptional corepressor 1)
- HAL (histidine ammonia-lyase)
- RBM14-RBM4 (RBM14-RBM4 readthrough)
- CD40 (CD40 molecule)
- TP53INP1 (tumor protein p53 inducible nuclear protein 1)
- BRD4 (bromodomain containing 4)
- TSACC (TSSK6 activating cochaperone)
- LXN (latexin)
- CACYBP (calcyclin binding protein)
- CHPT1 (choline phosphotransferase 1)
- DAP (death associated protein)
- CD40LG (CD40 ligand)
- CTNNB1 (catenin beta 1)
- RBM14 (RNA binding motif protein 14)
- CAP1 (cyclase associated actin cytoskeleton regulatory protein 1)
- SERPINB6 (serpin family B member 6)
- GC (GC vitamin D binding protein)
- LNPEP (leucyl and cystinyl aminopeptidase)
- HSPB1 (heat shock protein family B (small) member 1)
- KANK2 (KN motif and ankyrin repeat domains 2)

Set: Carcinoma, Ehrlich Tumor
Link: https://www.disgenet.org/browser/0/1/0/C0007125
